Compounds and their targets, Probes & Drugs
Organism: Homo sapiens

PD014063: SKN-1 (biochemical pActivity 4.67)
NSC-703786: SKN-1 (biochemical pActivity 4.73)
ML358: SKN-1 (biochemical pActivity 6.61)
SMIP004: SKP2 (biochemical pActivity 5.45)
Skp2 inhibitor 1: SKP2 (inhibitor; biochemical pActivity 8.56; cellular pActivity 4.42); CKS1B (biochemical pActivity 5.55); SKP1 (biochemical pActivity 5.55)
Betulin caffeate: SLC10A1 (cellular pActivity 5.22)
LINERIXIBAT: SLC10A2 (biochemical pActivity 6.24)
PD128842: SLC10A2 (cellular pActivity 5.0)
S-8921: SLC10A2 (cellular pActivity 5.59)
SC-435: SLC10A2 (cellular pActivity 9.0)
LINERIXIBAT: SLC10A2 (inhibitor, modulator; biochemical pActivity 7.37; cellular pActivity 7.38; drug target)
PD050653: SLC10A2 (inhibitor; biochemical pActivity 7.32; cellular pActivity 7.04)
SC-435: SLC10A2 (inhibitor; biochemical pActivity 8.82)
MARALIXIBAT: SLC10A2 (inhibitor; biochemical pActivity 9.55; cellular pActivity 9.55; drug target); SLC10A1 (inhibitor)
VOLIXIBAT: SLC10A2 (inhibitor; drug target)
PD129573: SLC10A6 (cellular pActivity 6.05); SLC10A2 (cellular pActivity 4.97); SLC10A1 (cellular pActivity 5.14)
DMT1 blocker 2: SLC11A2 (cellular pActivity 6.08)
compound 6b [PMID: 22749870]: SLC11A2 (inhibitor; biochemical pActivity 7.1)
Chlormerodrin: SLC12A1 (inducer); ALDH5A1 (inhibitor)
IAMA-6: SLC12A2 (inhibitor)
POLYTHIAZIDE: SLC12A3 (inhibitor; drug target)
WAY-299008: SLC12A5 (cellular pActivity 5.4)
(+)-KCC2 blocker 1: SLC12A5 (cellular pActivity 6.0)
CL-425381: SLC12A5 (cellular pActivity 6.22)
OPC-163493: SLC13A5 (biochemical pActivity 6.09)
SLC13A5-IN-1: SLC13A5 (cellular pActivity 7.46)
PF-06761281: SLC13A5 (inhibitor; biochemical pActivity 6.29; cellular pActivity 6.21); SLC13A3 (cellular pActivity 4.92); SLC13A2 (cellular pActivity 4.94)
PF-06649298: SLC13A5 (inhibitor; biochemical pActivity 6.4; cellular pActivity 6.24)
ETG-5773: SLC13A5 (inhibitor; biochemical pActivity 6.8); SLC13A3 (cellular pActivity 6.8)
BI01383298: SLC13A5 (inhibitor; biochemical pActivity 7.25; cellular pActivity 7.44)
compound 7 [PMID: 37428122]: SLC13A5 (inhibitor; biochemical pActivity 7.3)
PU-48: SLC14A1 (cellular pActivity 6.36)
compound 8ay [PMID: 29589443]: SLC14A2 (inhibitor; biochemical pActivity 6.82; cellular pActivity 6.82); SLC14A1 (inhibitor; biochemical pActivity 5.7)
compound E3: SLC14A2 (inhibitor; biochemical pActivity 7.72); SLC14A1 (inhibitor; biochemical pActivity 7.6)
PD198881: SLC15A1
H-Val-Ala-OH: SLC15A1 (biochemical pActivity 4.05)
H-Tyr-Phe-OH: SLC15A1 (biochemical pActivity 4.05); SLC15A2 (cellular pActivity 5.05)
H-Tyr-Ala-OH: SLC15A1 (biochemical pActivity 4.05; cellular pActivity 4.03); SLC15A2 (cellular pActivity 5.36)
Val-Pro: SLC15A1 (biochemical pActivity 4.22); SLC15A2 (cellular pActivity 4.41)
Tyr-Trp: SLC15A1 (cellular pActivity 4.0)
